# ZFPM2 (zinc finger protein, FOG family member 2)

Organism: Homo sapiens
Source: ChEA3 tissue library, breast
Content: genes co-expressed with the factor in samples of this tissue

Co-expressed genes (300):
PRKG2, RP11-74M13.4, RP11-646I6.3, KIR3DX1, RP11-169L17.3, DPY19L2P2, KLHL33, TCF23, VWA3B, AC008072.1, GALR1, RILPL2, ALG11, TMEM236, KCNE1, ACBD7, CAPS2, LRRTM4, CFAP221, PRDM7, SLC4A5, GADL1, RP11-455G16.1, FGF13, RP11-308D16.2,
ZNF670-ZNF695, CYB5R4, UNC80, TOGARAM2, ROCK1P1, CT476828.21, CT476828.5, MED9, FFAR4, KCNV1, CABP1, NPFFR1, MCF2L2, STK33, GLIPR1L2, ZNF667, PATE4, NOS1, ZKSCAN3, SMIM31, LINC00680, RP11-10O17.1, EYS, PPP5D1P, PCDHA4,
CHST6, DNAH9, INO80C, ZNF470, TMC2, CRYBB2P1, OLA1P3, CACNB4, AL023806.1, KLRD1, CT476828.20, SLC7A14, POLN, RP11-111M22.2, ATP1A4, RP11-484L7.2, EPS15P1, RDH16, CTD-3006G17.2, C4orf36, C4BPB, SLC30A4, CASP10, RP5-1000K24.2, POU6F2,
TCF21, LILRA2, CYB5R5, EPPIN, CTD-2311M21.2, BCL2L14, DUX4L19, AKAP6, TPH2, ZNF471, HTRA4, WTIP, PRORY, CDH8, ZNF774, CECR7, CCDC169, C12orf60, CDH7, OTOA, NLGN4Y, RP11-231P20.2, SLFN12L, IGFL4, SERTAD4BP,
CMSS1, CCDC125, ZNF445, CCNYL2, ATP10B, SLC6A20, HTR3B, CDKL5, GSG1, NPHP1, SCN3B, CES3, SLC36A2, HERC2P5, ABCA9, AC008132.13, MSANTD1, ZNF519, ZNF225, ACOT11, CCL16, HERC2P8, PKD1L2, PARP15, MYOM3,
LINC02898, CHRNA7, OR7D2, HYAL4, IZUMO1, C16orf95, UNC13C, ABCC9, CFAP69, SNTN, C2orf81, ZNF429, DRAXIN, TEX35, SAG, GOLGA6L22, EFCAB12, RP11-15G8.1, CTCFL, CYP3A5, CCDC30, KIF6, ANXA13, ABHD12B, PGM5P2,
NMNAT1, TMEM232, TCEANC2, WDPCP, RP11-749H20.3, HECW1, ASB18, MTRFR, TPRXL, CFAP92, CUBN, MATN1, SPP2, ZNF716, HTN1, LDHAL6CP, ZNF506, RGR, SULT1C5P, ZNF99, RP11-586D19.1, CCDC198, CDC27P1, SLC14A2, AC156455.2,
RP1L1, ORC4, TCAF2, RP11-307A17.2, SULT1C2, EFCAB3, SLC26A8, PRND, FAM153B, TTLL9, ARHGAP28, AC073333.1, LYRM7, CCR4, FYB2, AGBL4, CA6, CTD-2547L16.3, RP11-47I22.4, ZC3H12D, ADGRD1, RP1-274L7.4, LRRC2, MYLK3, FAM135B,
CA5A, ZNF383, PNLIPRP1, AKR1B15, RP11-153M7.3, GYG2P1, NPAP1, FAM169BP, TMEM182, CCDC122, ANKRD36BP2, AP4S1, RNFT2, PDE10A, SNX29P2, REXO1L1P, GOLGA8J, XKR9, L2HGDH, ADGRF5P1, MRLN, ZNF568, LRRC49, EPHB1, APOL4,
PPIP5K2, TTC34, TMEM212, HYKK, PACRGL, ERVW-1, AL023875.1, SEC14L6, AIRE, AC109486.1, MAB21L3, TRMT9B, ANKRD20A19P, ZNF493, TCTN1, ZC3H11D, NAV3, KB-1980E6.2, C8orf34, BCO2, RP11-526A4.1, SIGLEC8, SHISA9, RPH3A, HIF3A,
CECR2, C1QTNF9, FAM106A, NOS2P3, HLA-L, CCDC90B, FADS6, ZNF285, LRRC36, AC016712.1, CSPG4P12, GNRHR2, RASEF, CORIN, KIAA2012, ALG9, KCNA7, REDIC1, HTN3, SLC47A1, PDCD6IPP2, UQCRHL, RP11-574M7.1, GTF2IP7, ADCY2,
TCP10L3, UTS2B, DELEC1, FAM241A, ST8SIA5, MEI1, RP11-12A20.6, DYNAP, MORN3, PXYLP1, C13orf42, LPO, MACROD2, AGBL1, VENTX, NDP, FAM47E, SLC13A4, CYP11A1, ASB3, AC007326.1, KCTD19, ARHGAP22, PLA2G4D, TLCD3B
